microRNA set: cellular detoxification of aldehyde
Species: Homo sapiens
Database: miEAA, miRPathDB GO Biological process mature

microRNAs (1):
- hsa-miR-34a-5p
